negative regulation of cellular metabolic process
Homo sapiens, Harmonizome dataset GO Biological Process Annotations 2015

Any process that stops, prevents, or reduces the frequency, rate or extent of the chemical reactions and pathways by which individual cells transform chemical substances. (Gene Ontology, GO_0031324)

Link: http://amigo.geneontology.org/amigo/term/GO:0031324
Set type: biological process

Genes (1956):
A2M, AATF, ABCA7, ABL1, ACACB, ACADL, ACADVL, ACD, ACER2, ACP5, ACVRL1, ADAR, ADARB1, ADIPOQ, ADRA1B, ADRA2A, AEBP1, AEBP2, AGO1, AGO2, AGO3, AGO4, AGT, AHR, AHRR,
AHSG, AIDA, AJUBA, AKAP6, AKIRIN2, AKR1C3, AKT1, AKT1S1, ALX1, AMBP, ANAPC1, ANAPC10, ANAPC11, ANAPC2, ANAPC4, ANAPC5, ANAPC7, ANG, ANGPT1, ANKLE2, ANKRD1, ANKRD2, ANKRD26, ANKRD33, ANOS1,
ANXA2, AP1AR, APC, APCS, APEX1, APLP1, APLP2, APOBEC3F, APOBEC3G, APOBEC3H, APOC1, APOC3, APOD, APOE, APOM, APP, AQP1, ARFGEF3, ARHGAP35, ARID1A, ARID4A, ARID5A, ARID5B, ARRB1, ARRB2,
ARX, ASB1, ASCL1, ASCL2, ASH1L, ASXL1, ASXL2, ATCAY, ATF3, ATF5, ATF7IP, ATG14, ATG5, ATG7, ATM, ATN1, ATP1A1, ATP2B4, ATP5IF1, ATP8B1, ATR, ATRAID, ATRX, ATXN1, ATXN1L,
ATXN2, ATXN7, AURKB, AVP, AXIN1, BACE2, BACH1, BACH2, BAG4, BAG5, BAG6, BAHD1, BAK1, BANK1, BARD1, BARX2, BASP1, BATF3, BAX, BAZ2A, BCDIN3D, BCL11A, BCL2, BCL2L12, BCL3,
BCL6, BCL6B, BCL7A, BCLAF1, BCOR, BDKRB1, BDKRB2, BEND6, BHLHE22, BHLHE40, BHLHE41, BIRC2, BIRC3, BIRC5, BIRC6, BIRC7, BIRC8, BLM, BMAL1, BMP2, BMP4, BMP5, BMP7, BMPR2, BPTF,
BRCA1, BRCA2, BRD7, BRMS1, BRMS1L, BST2, BTAF1, BTG2, BTN2A2, BTRC, BUB1, BUB1B, BUB3, C1D, C1QBP, C1QL4, C1QTNF12, C1QTNF3, C3, C5, CACNA1A, CACTIN, CALCA, CALR, CAMK2N1,
CAMK2N2, CAMSAP3, CAPN3, CAPRIN1, CAPRIN2, CARD16, CARD17P, CARD18, CASP3, CASP8AP2, CAST, CAV1, CAV3, CAVIN3, CBFA2T2, CBFA2T3, CBLC, CBX1, CBX2, CBX3, CBX4, CBX5, CBX6, CBX7, CBX8,
CBY1, CC2D1A, CC2D1B, CCAR2, CCDC8, CCDC85B, CCL3, CCL5, CCNB1, CCND1, CCNT1, CCR2, CD109, CD27, CD276, CD2BP2, CD300A, CD34, CD36, CD38, CD44, CDA, CDAN1, CDC16, CDC20,
CDC23, CDC26, CDC27, CDC6, CDC73, CDK5, CDK5R1, CDK5RAP1, CDK5RAP3, CDK9, CDKN1A, CDKN1B, CDKN1C, CDKN2A, CDKN2B, CDKN2C, CDKN2D, CDX2, CDX4, CDYL, CEBPA, CEBPB, CELA1, CELF1, CELF4,
CENPF, CEP43, CERS1, CGGBP1, CHCHD3, CHD8, CHEK1, CHEK2, CHMP1A, CHMP4A, CHMP4B, CHORDC1, CHP1, CIART, CIB1, CIC, CIITA, CIPC, CIRBP, CIRSR, CISH, CITED1, CITED2, CLK2, CLN3,
CLN8, CLOCK, CLU, CMYA5, CNKSR3, CNOT1, CNOT2, CNR1, CNST, COL28A1, COL4A3, COL6A3, COL7A1, COMMD7, COMT, COPS2, COX11, CPAMD8, CPEB1, CPEB2, CPEB3, CR1, CRB2, CREB1, CREBBP,
CREBZF, CREG1, CREM, CRIM1, CRIPAK, CRTAP, CRY1, CRY2, CRYAB, CRYM, CSK, CSNK2A1, CSNK2A2, CSRNP2, CSRNP3, CST1, CST11, CST2, CST3, CST4, CST5, CST6, CST7, CST8, CST9,
CST9L, CSTA, CSTB, CSTL1, CTBP1, CTBP2, CTCF, CTDSP1, CTDSP2, CTDSPL, CTNNB1, CTNNBIP1, CTR9, CUX1, CUX2, CYP27B1, CYP2D6, DAB2, DAB2IP, DACH1, DACT1, DAG1, DAP, DAPK1, DAPK3,
DAXX, DBNDD2, DCAF1, DDIT3, DDIT4, DDX20, DDX3X, DDX5, DDX54, DEAF1, DEDD, DEDD2, DEPDC1, DEPTOR, DFFA, DHCR24, DHX34, DICER1, DKK1, DKK3, DLG2, DLG3, DLG4, DLL4, DLX1,
DLX2, DLX4, DMAP1, DMBX1, DMD, DMRT1, DMTN, DNAJA1, DNAJA3, DNAJB5, DNAJB6, DNAJC1, DNAJC10, DNAJC15, DNAJC17, DNAJC2, DNAJC3, DNMT1, DNMT3A, DNMT3B, DNMT3L, DOT1L, DPEP1, DPPA3, DR1,
DRAP1, DRD2, DRD3, DRD4, DUS2, DUSP1, DUSP10, DUSP14, DUSP16, DUSP18, DUSP19, DUSP2, DUSP21, DUSP22, DUSP26, DUSP3, DUSP4, DUSP5, DUSP6, DUSP7, DUSP8, DUSP9, DVL1, DYNLL1, E2F1,
E2F6, E2F7, E2F8, E4F1, EAPP, ECM1, EDN1, EDNRA, EDNRB, EED, EFNA1, EGLN1, EGR1, EHMT1, EHMT2, EID1, EID2, EIF2AK1, EIF2AK2, EIF2AK3, EIF2AK4, EIF2B1, EIF2B3, EIF2B4, EIF2B5,
EIF3E, EIF4A2, EIF4A3, EIF4E2, EIF4EBP1, EIF4EBP2, EIF4EBP3, ELANE, ELF3, ELFN1, ELFN2, ELK3, ELK4, ELL, EN1, ENC1, ENG, ENO1, ENPP1, ENPP7, EOMES, EP300, EPC1, EPHA1, EPRS1,
ERCC1, ERCC4, EREG, ERF, ERN2, ERRFI1, ESR2, ESRRA, ESX1, ETS2, ETV3, ETV6, ETV7, EZH1, EZH2, F2, F2RL1, FABP1, FABP4, FARP1, FASLG, FBP1, FBXO5, FBXO7, FBXW11,
FBXW7, FCN3, FERD3L, FETUB, FEV, FEZF1, FEZF2, FGF19, FGF9, FGFR1, FGFR2, FGFR3, FHIT, FHL2, FKBP15, FKBP1A, FKBP1B, FKTN, FLCN, FLNA, FMR1, FNIP1, FNIP2, FOSB, FOXA1,
FOXA2, FOXC2, FOXD1, FOXD3, FOXE1, FOXF1, FOXF2, FOXG1, FOXH1, FOXJ1, FOXK1, FOXL2, FOXM1, FOXN3, FOXO1, FOXO3, FOXP1, FOXP2, FOXP3, FOXP4, FOXS1, FST, FURIN, FXR1, FXR2,
FZD1, FZD8, FZR1, G6PD, GABARAPL2, GABBR1, GABBR2, GABPA, GADD45A, GADD45B, GADD45G, GALR1, GALR2, GALR3, GAPDH, GAS6, GATA1, GATA2, GATA3, GATA4, GATA6, GATAD2A, GBA1, GCFC2, GCK,
GCKR, GCLC, GDF2, GFI1, GFI1B, GFPT1, GFRA2, GHRL, GHSR, GIGYF2, GIPC1, GJA1, GLA, GLI2, GLI3, GLIS1, GLIS2, GLIS3, GLMN, GMFB, GMFG, GMNN, GNAI2, GNAI3, GNAQ,
GPATCH2, GPC3, GPD1L, GPER1, GPI, GPLD1, GPR87, GPS1, GPS2, GPX1, GRB10, GRB7, GREM1, GRM2, GRM3, GRM7, GRM8, GRXCR1, GSC, GSK3A, GSK3B, GSTP1, GTPBP4, GZF1, GZMA,
H1-5, HAND1, HAP1, HAT1, HBE1, HBEGF, HBZ, HCFC1, HCFC2, HCRT, HDAC1, HDAC10, HDAC2, HDAC3, HDAC4, HDAC5, HDAC6, HDAC7, HDAC8, HDAC9, HDGF, HDGFL1, HELLS, HELT, HERC1,
HERPUD1, HES1, HES2, HES3, HES5, HES7, HESX1, HEXIM1, HEXIM2, HEY1, HEY2, HEYL, HFE, HGF, HHATL, HHEX, HIC1, HIC2, HIF1AN, HINFP, HIPK2, HIPK3, HIRA, HIVEP1, HMBOX1,
HMG20A, HMG20B, HMGA1, HMGA2, HMGB1, HMGB2, HMGCR, HMSD, HMX1, HNF1B, HNRNPA2B1, HNRNPAB, HOMEZ, HOPX, HOXA2, HOXA7, HOXB3, HOXB4, HOXC6, HOXC8, HOXD8, HOXD9, HP, HPN, HR,
HRG, HRH3, HRH4, HSBP1, HSF1, HSF4, HSP90AB1, HSPA8, HSPB1, HTR1B, HTR1E, HTR2B, HUS1, HYAL2, IBTK, ID1, ID2, ID3, ID4, IDE, IER3, IFI16, IFI27, IFI6, IFITM3,
IFNA2, IFNG, IFNL1, IFT54, IGBP1, IGF1, IGF1R, IGF2BP1, IGF2BP2, IGF2BP3, IGFBP3, IGFBP5, IKZF1, IKZF4, IL10, IL1B, IL2, IL24, IL4, IL6, ILF3, ILK, IMPACT, INCA1, ING4,
INHA, INHBA, INHBB, INPP5J, INPP5K, INS, INSIG1, INSIG2, INSM1, INTS1, IQGAP1, IRAK3, IREB2, IRF1, IRF2, IRF2BPL, IRF3, IRF7, IRF8, IRS2, ISG15, ISL1, ITCH, ITGAV, ITGB1BP1,
ITGB3, ITIH1, ITIH2, ITIH3, ITIH4, ITIH5, ITIH6, ITM2B, JAK3, JARID2, JAZF1, JDP2, JUN, JUNB, JUND, KANK2, KAT2B, KAT5, KAT6A, KAT6B, KAT8, KCNIP3, KCTD1, KDM1A, KDM2B,
KDM3A, KDM4A, KDM5A, KDM5B, KDM5C, KHDRBS1, KIF25, KIRREL1, KIRREL2, KLF10, KLF11, KLF12, KLF15, KLF4, KLF5, KLHL22, KMT2D, KMT5A, KNG1, KNL1, L3MBTL1, LAG3, LAMTOR5, LANCL2, LATS1,
LATS2, LAX1, LCN1, LCOR, LDB1, LDLRAD4, LEF1, LEFTY1, LEMD2, LEP, LEPR, LGR4, LHX1, LHX9, LIF, LIG3, LILRB1, LIMD1, LIMK1, LIMS1, LMCD1, LMO1, LMO3, LMTK3, LOXL2,
LOXL3, LPCAT1, LPIN1, LRP5, LRP6, LRP8, LRPPRC, LRRFIP1, LRRK1, LRRK2, LRRTM1, LRRTM2, LTB4R2, LXN, LYN, LZTS1, MACROH2A1, MACROH2A2, MAD1L1, MAD2L1, MAD2L2, MAEL, MAF, MAF1, MAGEA1,
MAGED1, MALSU1, MAP2K5, MAP3K10, MAPK15, MAPK7, MAPK8IP1, MARF1, MARVELD3, MAS1, MASTL, MBD1, MBD2, MBD3, MBIP, MDFI, MDFIC, MDM2, MDM4, MECOM, MECP2, MED1, MED25, MEF2A, MEF2C,
MEIS2, MEN1, MEPCE, MESP1, MICAL1, MID2, MIDN, MIF, MISO1, MITF, MKX, MLH1, MLIP, MLLT1, MLX, MLXIPL, MMP3, MMP9, MNT, MOSPD1, MPHOSPH10, MPHOSPH8, MPV17L, MRE11, MRTFA,
MSC, MSH2, MSH3, MSH6, MSX1, MSX2, MT3, MTA1, MTA2, MTA3, MTCL2, MTDH, MTERF3, MTF2, MTMR2, MTOR, MUC1, MVP, MXD1, MXD3, MXD4, MXI1, MYADM, MYB, MYBBP1A,
MYC, MYCN, MYF6, MYO1D, MYOCD, MYPOP, MZF1, N4BP1, N4BP2L2, NAB1, NAB2, NACC1, NACC2, NAIP, NANOG, NANOS1, NANOS2, NANOS3, NBAS, NCK1, NCK2, NCKAP1L, NCOA2, NCOR1, NCOR2,
NDFIP1, NDRG2, NDUFA13, NEDD4, NEDD4L, NEIL1, NELFA, NELFB, NELFCD, NELFE, NELL1, NEUROD2, NEUROG3, NF1, NF2, NFATC2, NFATC4, NFE2L3, NFIA, NFIC, NFIL3, NFIX, NFKB1, NFKB2, NFX1,
NFXL1, NGF, NHERF1, NHERF4, NIBAN1, NIF3L1, NIFK, NIPBL, NKAP, NKRF, NKX2-1, NKX2-5, NKX3-1, NKX3-2, NKX6-1, NKX6-2, NLE1, NLRC4, NLRP12, NLRP6, NOC2L, NODAL, NOG, NOL3, NONO,
NOSTRIN, NOTCH1, NOTCH2, NPAS1, NPAT, NPC1, NPM1, NPPC, NPR3, NPRL2, NPY2R, NR0B1, NR0B2, NR1D1, NR1D2, NR1H2, NR1H3, NR1H4, NR1I2, NR1I3, NR2C1, NR2E1, NR2E3, NR2F1, NR2F2,
NR2F6, NR6A1, NRARP, NRBP2, NRG1, NRIP1, NRIP2, NSD1, NSD2, NSD3, NTF3, NTRK3, NUDT16, NUP62, NXN, OGA, OGT, OLFM1, OLIG2, OLIG3, OPHN1, OPRM1, OPRPN, OPTN, ORC2,
ORMDL1, ORMDL2, OSR1, OSR2, OTUB1, OTUD7B, OVOL1, OVOL2, P2RX7, P2RY13, P3H1, PA2G4, PABPC1, PAF1, PAFAH1B1, PAIP2, PAIP2B, PAK2, PALM, PAPLN, PAQR3, PARD3, PARK7, PARP1, PARP10,
PARPBP, PASK, PATL2, PATZ1, PAWR, PAX2, PAX3, PAX4, PAX5, PAX6, PAX9, PAXBP1, PBK, PBLD, PBXIP1, PCDH11X, PCGF2, PCGF6, PCID2, PCIF1, PCSK1N, PCSK9, PDCD4, PDCD5, PDCL,
PDCL3, PDE2A, PDE4D, PDE8B, PDGFA, PDGFB, PDPK1, PDS5A, PDX1, PEBP1, PELI3, PER1, PER2, PER3, PEX14, PEX2, PFDN5, PHB1, PHB2, PHF1, PHF12, PHF14, PI15, PI16, PI3,
PIAS1, PIAS4, PICALM, PID1, PIF1, PIK3CG, PIK3IP1, PIN1, PINK1, PINX1, PKIA, PKIB, PKIG, PKMYT1, PLAT, PLAUR, PLCB1, PLEK, PLIN5, PLK1, PLK3, PLPP3, PLRG1, PMEPA1, PML,
POLQ, PON1, POR, POT1, POU1F1, POU2F1, POU2F3, POU3F3, POU4F1, POU4F2, PPARA, PPARD, PPARG, PPARGC1A, PPARGC1B, PPEF2, PPID, PPIF, PPM1A, PPM1E, PPM1F, PPP1R13L, PPP1R15A, PPP1R16B, PPP1R1A,
PPP1R1B, PPP1R1C, PPP1R26, PPP1R27, PPP1R35, PPP1R36, PPP1R37, PPP2CA, PPP2R1A, PPP2R5A, PPP4R4, PRAME, PRAMEF1, PRAMEF15, PRAMEF16, PRAMEF17, PRAMEF2, PRAMEF22, PRAMEF6, PRDM1, PRDM13, PRDM16, PRDM5, PRDM6, PRDM8,
PRDX3, PRDX5, PRG3, PRG4, PRICKLE1, PRKAA1, PRKAG2, PRKAR1A, PRKAR1B, PRKAR2A, PRKAR2B, PRKCA, PRKCD, PRKCG, PRKCZ, PRKDC, PRKN, PRKRIP1, PRMT2, PRMT3, PRMT5, PRMT6, PRNP, PROP1, PROS1,
PROX1, PRPSAP1, PRR5L, PRRX1, PSEN1, PSEN2, PSMA1, PSMA2, PSMA3, PSMA4, PSMA5, PSMA6, PSMA7, PSMB1, PSMB10, PSMB2, PSMB3, PSMB4, PSMB5, PSMB6, PSMB7, PSMB8, PSMB9, PSMC1, PSMC2,
PSMC3, PSMC4, PSMC5, PSMC6, PSMD1, PSMD10, PSMD11, PSMD12, PSMD13, PSMD14, PSMD2, PSMD3, PSMD4, PSMD5, PSMD6, PSMD7, PSMD8, PSMD9, PSME1, PSME2, PSME3, PSMF1, PSMG2, PSPC1, PTBP1,
PTBP2, PTBP3, PTCH1, PTEN, PTGIS, PTH, PTK6, PTPA, PTPN1, PTPN2, PTPN3, PTPN6, PTPRC, PTPRJ, PTPRK, PTPRR, PTTG1, PTX3, PURA, PURB, PYCARD, PYDC1, QSOX1, R3HDML, RAB23,
RABGEF1, RACK1, RAD17, RAD18, RAF1, RAG1, RAMP3, RANBP2, RANBP9, RAPGEF1, RAPGEF2, RARA, RARB, RARG, RASD1, RASD2, RASIP1, RB1, RBBP7, RBBP8, RBFOX2, RBL1, RBM15, RBM15B, RBM26,
RBM4, RBM42, RBMX, RBPJ, RCOR1, RCOR2, RECK, RECQL5, REL, RELA, RELB, RENBP, REST, RFC1, RFFL, RFX3, RFX5, RGP1, RGS14, RGS2, RGS3, RGS4, RHOH, RIC1, RIMBP2,
RING1, RIOX1, RIOX2, RIPPLY1, RIPPLY3, RITA1, RLIM, RNF128, RNF139, RNF149, RNF168, RNF169, RNF2, RNF20, RNF34, RNF40, RNF5, RNF8, RNPS1, RPL13A, RPS13, RPS14, RPS27A, RPS3, RPS6KA1,
RPS6KA3, RPS6KA5, RPS6KA6, RREB1, RRP1B, RRP8, RSF1, RTF1, RUBCN, RUNX1T1, RUNX2, RUNX3, RXRA, RYBP, S100A1, S100A11, SALL1, SALL2, SALL4, SAMD11, SAMD4A, SAMSN1, SAP130, SAP18, SAP30,
SATB1, SATB2, SBNO2, SCAI, SCFD1, SCGB1A1, SCMH1, SCRT1, SCRT2, SCX, SECISBP2, SELENOS, SEMA4D, SENP1, SENP2, SERPINA1, SERPINA10, SERPINA11, SERPINA12, SERPINA3, SERPINA4, SERPINA5, SERPINA6, SERPINA7, SERPINA9,
SERPINB1, SERPINB10, SERPINB11, SERPINB12, SERPINB13, SERPINB2, SERPINB3, SERPINB4, SERPINB5, SERPINB6, SERPINB7, SERPINB8, SERPINB9, SERPINC1, SERPIND1, SERPINE1, SERPINE2, SERPINE3, SERPINF1, SERPINF2, SERPING1, SERPINH1, SERPINI1, SERPINI2, SET,
SETDB1, SETDB2, SF1, SFI1, SFMBT1, SFN, SFPQ, SFRP1, SFRP2, SFRP5, SFSWAP, SFTPD, SH2D4A, SH3BP5, SH3RF1, SH3RF2, SHH, SHOX2, SHQ1, SIAH2, SIGIRR, SIM2, SIN3A, SIN3B, SIRT1,
SIRT2, SIRT4, SIRT5, SIRT7, SIX1, SIX3, SIX4, SIX5, SKI, SKIL, SKOR1, SKOR2, SLA2, SLC18A2, SLC24A5, SLC27A1, SLC7A14, SLIRP, SLIT2, SLPI, SMAD2, SMAD3, SMAD4, SMAD6, SMAD7,
SMARCA2, SMARCA4, SMARCA5, SMARCC2, SMARCE1, SMC1A, SMC3, SMO, SMPD1, SMURF2, SMYD1, SMYD2, SMYD3, SNAI1, SNAI2, SNCA, SNTA1, SNW1, SNX25, SNX6, SOCS1, SOCS2, SOCS3, SOCS4, SOCS5,
SOCS6, SOCS7, SORBS3, SORL1, SOX10, SOX11, SOX14, SOX15, SOX17, SOX18, SOX2, SOX3, SOX4, SOX5, SOX6, SOX7, SOX8, SOX9, SP100, SP3, SPDEF, SPEN, SPI1, SPINK1, SPINK13,
SPINK14, SPINK2, SPINK4, SPINK5, SPINK6, SPINK7, SPINK8, SPINK9, SPINT1, SPINT2, SPINT3, SPINT4, SPOCD1, SPOCK1, SPOCK3, SPOPL, SPP2, SPRED1, SPRED2, SPRED3, SPRY1, SPRY2, SPRY4, SRC, SRCIN1,
SREBF1, SREBF2, SRP9, SRSF10, SRSF12, SRSF2, SRSF4, SRSF6, SRSF7, SRSF9, SSPOP, SSTR4, SSX1, ST13, STAG2, STAT1, STAT3, STAT6, STIL, STK38, STRAP, STRN3, SUDS3, SUFU, SUMO1,
SUPT4H1, SUPT5H, SUPT6H, SUV39H1, SUV39H2, SUZ12, SVBP, SVIP, SYNCRIP, SYTL2, TAF1A, TAF1B, TAF1C, TAF1D, TAF3, TAF7, TAF9, TAF9B, TAGLN3, TAL1, TAOK3, TARBP2, TARDBP, TBC1D10C, TBC1D14,
TBL1X, TBL1XR1, TBL1Y, TBP, TBPL2, TBX15, TBX18, TBX2, TBX20, TBX22, TBX3, TBX6, TBXT, TCEAL1, TCEAL7, TCERG1, TCF21, TCF25, TCF3, TCF7L1, TCF7L2, TCP10L, TDG, TDP2, TERF1,
TERF2, TERF2IP, TERT, TESC, TEX14, TFAP2A, TFAP2B, TFAP2C, TFAP4, TFCP2L1, TFDP2, TFEC, TFPI, TFPI2, TGFB1, TGFB2, TGFB3, TGIF1, THAP7, THBS1, THOC1, THRA, THRB, THY1, TIA1,
TIGAR, TIMELESS, TIMP1, TIMP2, TIMP3, TIMP4, TINF2, TIPIN, TIPRL, TLE1, TLE2, TLE4, TLE5, TLK2, TLR4, TMBIM6, TMEM132D, TMEM225, TMEM59, TNF, TNFAIP3, TNFAIP8, TNFRSF4, TNFSF14, TNFSF4,
TNIP1, TNP1, TNRC18, TNRC6A, TNRC6C, TOB1, TONSL, TP53, TP63, TP73, TPR, TRAF6, TRAF7, TRAP1, TRAT1, TRIAP1, TRIB1, TRIB2, TRIB3, TRIM11, TRIM13, TRIM14, TRIM21, TRIM22, TRIM24,
TRIM27, TRIM28, TRIM29, TRIM31, TRIM32, TRIM33, TRIM37, TRIM39, TRIM62, TRIM71, TRIM8, TRIP12, TRPS1, TSC1, TSC2, TSC22D3, TSC22D4, TSG101, TSHZ3, TSKS, TSPO, TSPYL2, TTF1, TTK, TWIST1,
TWIST2, TXN, TXNIP, U2AF2, UBA52, UBASH3B, UBB, UBC, UBE2B, UBE2C, UBE2D1, UBE2D3, UBE2E1, UBE2I, UBN1, UBP1, UBR2, UBR5, UBXN1, UCHL1, UCHL5, UCN, UFL1, UGT1A8, UHRF1,
UIMC1, UMODL1, URI1, USP14, USP17L2, USP2, USP3, USP4, USP44, USP47, USP9X, UXT, VAX1, VAX2, VDR, VEGFA, VHL, VIL1, VLDLR, VPS28, VPS72, VRK3, VTN, WAC, WAPL,
WDR6, WDR81, WDTC1, WEE2, WFDC1, WFDC10A, WFDC10B, WFDC12, WFDC13, WFDC2, WFDC3, WFDC5, WFDC8, WFIKKN1, WFIKKN2, WNK1, WNK2, WNT1, WNT10B, WNT11, WNT4, WNT5A, WNT9A, WT1, WTIP,
WWC1, WWC2, WWC3, WWP1, WWP2, WWTR1, XCL1, XDH, XIAP, XPO1, XRCC5, XRCC6, YAF2, YAP1, YBX1, YBX2, YBX3, YEATS2, YLPM1, YWHAB, YWHAE, YWHAG, YWHAQ, YY1, ZBED3,
ZBED6, ZBTB1, ZBTB14, ZBTB16, ZBTB18, ZBTB20, ZBTB32, ZBTB33, ZBTB38, ZBTB4, ZBTB42, ZBTB7A, ZC3H12A, ZC3H14, ZC3H8, ZCCHC9, ZEB1, ZEB2, ZFHX3, ZFP36, ZFP57, ZFP90, ZFPM1, ZFPM2, ZFYVE1,
ZFYVE28, ZGLP1, ZGPAT, ZHX1, ZHX2, ZHX3, ZIC2, ZKSCAN3, ZMYND11, ZMYND15, ZMYND8, ZNF12, ZNF136, ZNF148, ZNF157, ZNF174, ZNF189, ZNF202, ZNF205, ZNF207, ZNF217, ZNF219, ZNF224, ZNF24, ZNF253,
ZNF254, ZNF256, ZNF263, ZNF268, ZNF274, ZNF281, ZNF282, ZNF345, ZNF350, ZNF366, ZNF382, ZNF423, ZNF425, ZNF431, ZNF488, ZNF496, ZNF536, ZNF540, ZNF593, ZNF639, ZNF675, ZNF703, ZNF746, ZNF8, ZNF85,
ZNF91, ZNF93, ZNHIT1, ZP3, ZRANB3, ZSCAN10
